meiotic gene conversion
Homo sapiens, Harmonizome dataset GO Biological Process Annotations 2025

The cell cycle process in which genetic information is transferred from one helix to another. It often occurs in association with general genetic recombination events, and is believed to be a straightforward consequence of the mechanisms of general recombination and DNA repair. For example, meiosis might yield three copies of the maternal version of an allele and only one copy of the paternal allele, indicating that one of the two copies of the paternal allele has been changed to a copy of the maternal allele. (Gene Ontology, GO_0006311)

Link: http://amigo.geneontology.org/amigo/term/GO:0006311
Set type: biological process
Association: gene-biological process associations from curated gene annotations
Measurement: association by literature curation

Genes (3):
TEX11, RNF212, PRDM9
